KB CELL
Homo sapiens, Enrichr library ARCHS4 Cell-lines

Set type: genes most highly and specifically expressed in a cell line or tissue across uniformly processed public RNA-seq samples
Resource: http://amp.pharm.mssm.edu/archs4

Genes (2394):
NSUN2, NCCRP1, CFL1P6, FABP5, NACA2, PPIAP24, AKR1B1P7, BCL2L15, PRELID1P1, GAGE12E, NPM1P46, NCF2, CCT6P2, PAIP1, GPATCH11P1, RPL34P21, FTMT, HNRNPA1P4, PTMAP1, CMBL, HSPE1P10, MTCO1P42, RAC1P4, KRT8P21, CSF2RA,
NEUROD1, ITIH4, HNRNPA1P13, MARK1, ATP6V1E1P1, ITPRID2, HMGB1P4, PTPRD, MTND2P13, HSP90AB3P, CYB5B, HHIPL2, KRT8P10, SNX25P1, RPA3, EVA1C, LDHAP1, AFAP1L1, IFIT2, EEF1A1P11, SKP1P1, CARD6, RPL7P5, SDCBPP2, RSL24D1P2,
BDP1P, WBP2NL, HNRNPA3P5, MTCO2P12, UQCRBP1, KRT18P68, ARPC3P5, API5P1, MYO1E, SEC63P1, PDE4D, PSMC1P9, FTH1P7, RPL5P9, UPF3B, S100P, ONECUT3, CATSPER1, KBTBD12, OTUD1, PSORS1C2, FTH1P4, IDO1, NOS1AP, MRPL39,
HNRNPA1P14, RPL34P31, XRCC6P5, DBF4P1, FAM167A, YBX1P10, CFAP45, UPF3AP2, RPL32P26, LY6K, TREX2, CCNH, ANXA3, RPS3AP14, ZNF815P, KBTBD11, ACOT13, MLKL, SMKR1, THBD, CYP27C1, PSMA4, OCA2, CYP1B1, KRTAP1-3,
CCDC190, CSPG4P13, FAM50B, NAE1, RPL23AP12, NRG4, ARHGEF35, NAMPTP1, SLC25A27, PBX1, PRR34, HMGA1P1, FBXO47, NPM1P27, NLN, RPL7P19, OR7E94P, CALM2P4, VIPR2, CAP1P2, UQCRHP3, CPA2, CPM, PSMC3IP, EIF4A1P10,
RPL3P4, PRDX1P1, RPS4XP13, HNRNPFP1, EEF1DP3, HSPD1P5, YY2, RPS26P3, TNFSF15, RWDD2B, LXN, ADAMTS5, HNRNPA3P8, ARL6IP1P3, EIF2S2P3, TENT5A, FABP5P2, NACA4P, TSR1, MTND4P26, OSMR, KRT8P32, RAET1E, RPL21P1, RPS3AP43,
GKN2, RIBC2, HSPA8P7, RPL38, GCNT2, CDH5, LRRIQ1, RCC2P1, MTATP8P1, ME3, CD5L, VDAC1P10, YBX1P1, NAP1L1P3, PKMP5, GRIP2, RPL5P3, RPL4P4, RPL12P35, WFDC1, KCNAB2, SERBP1P1, PAICSP2, PTP4A2P1, RPL36AP45,
BMP2, RPL31P11, IL7R, IMPDH1P11, CHRFAM7A, IL31RA, HSPA8P1, DNAJC8P1, SUB1P1, CGAS, ATP5F1E, KRT86, NEFH, MITD1, HSP90AB2P, RPS4XP2, FTH1P10, RPL36AP10, CWC27, RNF6P1, TPT1P7, RPL13P12, PI3, EEF1A1P13, KRT16P2,
HNRNPA1P2, HSPD1P9, MSLN, GOLGA8H, TWF1P1, PTGS1, NPM1P34, LDLRAD2, FTH1P1, BRCC3, NOC2LP2, CALHM3, PAGE1, ECM2, FOXL1, HS6ST2, EEF1A1P30, NAA11, CREB3L3, CXCR4, RPL12P1, RPL21P120, CACYBPP1, BANK1, GAPDHP31,
TUBA4B, LMTK1, CCNB2, FOXC1, LMBRD2, SEPTIN7, RPL12P42, EIF4HP1, RPL37AP1, NPM1P39, SNAI2, MAP3K8, HNRNPA1P22, CHRDL2, SKA2P1, TNFAIP2, GAPDHP65, ANKRD19P, RPSAP1, STAC, FUNDC1, VTI1BP1, OXCT1, OR7E31P, TDGP1,
IL36R, EEF1B2P2, RPL12P27, CENPS-CORT, RPSAP17, ACTBP1, EEF1A1P12, AK4P3, STK31, S100A4, HNRNPA3P10, RPL4P1, KRT8P31, HSPA8P11, HNRNPA1P25, RPL12P32, DNMT3L, RPL5P18, RPL39L, RPL8P2, GAPDHP61, ABCC2, C3P1, UQCRB, IFI16,
KYNUP2, BCL3, MORF4L1P5, MRPL42P4, RAB1C, PPIAP15, REEP1, CEMP1, KRT17, TNS4, PSPC1P1, EFNA1, DNAJA1P3, ERLN, AIM2, ANXA2P1, FXYD4, FDPSP1, FBN1, TCEA3, PDE7B, NPM1P32, RPL12P12, HNMT, CYP3A7,
PABPC4L, RPL13AP2, RPL21P126, ANXA2P2, GAPDHP70, HMGN1P20, ATF4P2, EGFR, CALM1P1, RPSAP8, SCDP1, LRRC37A11P, RPL32P31, KRT8P36, NPM1P28, RPL17P41, HNRNPA1P32, SNRPEP6, SLC51B, RPL23AP38, SKAP1, STAMBPL1, CARD16, TBCA, NCAPGP2,
ATP6V1C2, NR4A3, CEP170P1, PRTFDC1, MTND5P10, RPS10P28, SETP1, BRIX1P1, MYOT, DIS3L2P1, EDNRA, STS, CCDC150P1, CENPQ, SHLD2P2, COPS8P2, PPIAL4F, HSPE1P7, SUMO4, SMOC1, RPL12P2, HNRNPA3P4, ELOCP2, FABP5P3, GAPDHP20,
ACTBP14, HNRNPA3P14, KRT9, PTGES3P3, HMGN2P4, RPS6P22, HNRNPA1P66, HNRNPCP3, TRIM54, TXNP4, RPL6P30, KCNE2, RPS18P12, TNF, RPL21P65, EEF1GP5, MTND5P7, RPS27AP2, EIF4A2P4, OSBPL10, IL32, TMEM185AP1, ZNF705EP, TSPAN1, KRT84,
ANP32AP1, SLCO1B3, CLNS1A, NIFKP8, RPS27L, KCTD14, FOXF1, BICC1, MTND4P35, GNE, SLC22A15, HNRNPA1P35, FTH1P12, PDCL3P4, RPL21P123, HNRNPA1P23, KRT8P11, RPS17P2, PRR23B, BCLAF1P2, APC, RPL37P15, SPINK6, TUBAP2, GOT2P2,
RPL4P3, CCT5P1, NHP2P2, GLYATL3, MICC, RPS3AP44, KLF17, NPM1P36, RPL17P43, IER3, ST13P3, MST1R, NXF5, GPS2P1, TCEA1P2, MCTP1, RPL12P8, RPL7P22, HNRNPA1P38, RPL22P22, HMGN1P38, EYA4, NPM1P41, PTMAP3, NHS,
RPL7P23, DNAH5, ERI1, SINHCAFP1, GAPDHP38, RNF39, GRIK2, RPL5P10, RPSAP44, RPSAP50, KRT80, SMS, SETP3, CBX3P1, RPL3P10, ATP1B1, HNRNPA3P12, AMY2A, MT-ATP8, BASP1, IDSP1, MTND1P2, ERGIC2, HNRNPLP1, RPS10P3,
IK, SMC1B, RPL24P4, NPM1P11, DMD, IL18R1, ANXA10, OSTCP5, RPL34P23, RPL22P11, ARHGAP42, CYP1A1, NR4A1, KTN1, RPS4XP20, EEF1B2P3, HNRNPA1P43, RPSAP69, RPS27P23, YWHAZP5, U2SURP, IFNWP2, RPL23AP44, DSTNP4, RPL21P67,
BANF1P3, GNRHR2P1, CYB5D1, MTCO3P22, NXPE2, NID2, HSPA8P5, AIMP2, HMGB1P5, RETREG1, SEPHS1P4, RPL23AP22, HMGB3P30, AGAP13P, RPL23AP74, SLC6A12, NDUFB4P11, PSMC1P12, EEF1A1P15, HNRNPA1P57, DIO2, CLEC2B, SNX19P2, MTATP8P2, YBX1P2,
FABP7P2, EIF4BP8, RPL12P11, RPL26P19, NSA2, MTND4LP5, HMGB1P47, HOXA13, CYP11A1, MATCAP2, WASF4P, GSPT1, EEF1A1P29, GAPDHP66, HOXA10, MUC5AC, USP8P1, RPL7P9, ICE2P2, CACNA2D3, RPL23AP26, BRIX1, SEPTIN10P1, OASL, GBP3,
TPM3P6, EEIG2, RPS27AP1, EEF1B2P4, SLC25A52, IFI44, HNRNPKP2, PAQR5, CHMP2B, FLACC1, COL24A1, DCAF13P3, SCO1, GAPDHP28, FOXN1, RIDA, SLC6A7, RRM1, AIMP1, SLCO1C1, RPL12P48, RPL36AP26, BMS1P10, XAGE1B, KRT18P21,
RPS10P2, KRT8P50, CD68, MRE11, MTCO2P2, RPL5P34, IFNE, HSPD1P1, UQCRHL, DYNC1I2P1, RPL7P20, UBE2MP1, HNRNPA1P53, TBL1X, MTCYBP28, ASS1P5, UBBP5, HNRNPA1P8, MTCO1P15, PRCD, NKX2-1, ABLIM2, RPL34P18, MTCO1P24, TSPAN8,
C1QL3, SAMD9, PTGES3P1, PKN2, PSAT1P3, G0S2, GOT2P3, MICOS10-NBL1, RPS4XP21, PRDM1, PHEX, NPM1P6, YBX1P9, PSMC1P7, RPS3AP12, HNRNPA1P1, RPL23AP61, EIF2S2P2, SP3P, POLR3GP1, PPARGC1A, EIF4EP3, TPRKBP1, XRCC6P3, SLC6A15,
HSPD1P10, RPL12P13, RPS4XP18, ANXA8, MRGPRF, RXFP1, TATDN3, GGT4P, KRT17P2, ANP32BP1, NPY4R2, HNRNPA3P13, TIMP4, SOD1P1, HNRNPA1P44, ADAM21, ABCD1P2, PSMA6P2, SLA, MKX, LSMEM2, ACSM4, TARDBPP1, RPS2P24, ZNF727,
HNRNPA1P42, PARP4P2, MTND4P6, TNRC18P3, RPSAP10, XRCC6P2, GJA5, RBMXP1, CDC42P5, PGGT1BP2, DNTTIP2, RPSAP51, NOL8P1, MTND5P11, CHORDC2P, TMA16P2, SMARCE1P3, ART2P, PLAAT2, VDAC1P11, COL5A3, XPO6P1, ZNF652P1, EPS8L3, NDUFS5,
YBX3P1, RPL21P50, HNRNPKP1, CCT8, CIAPIN1P, HCG4P7, EIF5B, UTP15, TMED10P2, SERPINB8, SLC67A1-AS, DSTNP5, CIBAR1P1, DES, CTAGE1, RPL7P36, NAP1L4P3, SETP22, H3-5, DNAJC2, TPMTP1, PDCL3P5, RPL21P107, CXCL8, RPL7P50,
NFKBIA, RPL7P4, CYBB, GSTM2P1, RPL29P24, SETP6, UTP6, KRT8P45, CSNK1A1L, HMGN1P37, EEF1A1P36, KRT18P55, KRT8P5, RPL15P20, NCOA7, DNAJC5B, RPL21P116, RPSAP66, UNC5A, RPL5P27, PPEF1, CBX3P9, RPL23AP46, EIF5AP4, ST13P18,
TMEM253, CENPUP1, LRRK2, RPS12P18, AK6P1, SAR1AP4, NDNF, NACAP2, RPL12P23, PRSS36, CDKN2B, PSMC1P3, GNGT1, ACTBP9, PTMAP2, RPL23AP52, RPSAP38, MISFA, SLC25A5P3, HNRNPA1P27, MMP13, ASB9, RPS4XP7, COX7BP2, ATP5MC1P7,
FTH1P8, PSMC1P4, EEF1A1P4, SUPT16HP1, NDUFB4P10, RASSF10, ETNPPL, GPATCH4, SKINT1L, RPL5P8, PCBP2P3, KCNJ18, RPL31P49, RPL3P3, SUMO2P1, PSORS1C1, VDAC1P5, RPL31P63, CCDC77, ATE1OSP, VDAC1P13, XRCC6P1, SLC22A3, CSDC2, THRAP3P1,
EPHX4, KRT8P24, RPS2P48, FTH1P3, LDHAL6B, HNRNPA1P69, HNRNPA1P65, PGK1P2, SUMO2P6, GAPDHP64, RPL37P3, IPO7P1, SNRPCP6, GCOM1, CLK2P1, SPDL1, RPSAP15, SMARCE1P5, SEMA3B, FTCDNL1, GOLGA8S, RPL31P1, PTH1R, FKBP4P6, RPL23AP3,
LYPD3, SMC3, ARHGEF33, PCDHB15, LSM3P5, SPATA12, HNRNPA1P28, CDYL2, YWHAZP3, GRAMD1B, CLNS1AP1, MRPS36P1, BRD7P2, NSRP1P1, UACA, HSPD1P7, HSPD1P3, RPSAP55, CTAGE13P, CASP1, GAPDHP1, CABYRP1, TCP1P1, CIMAP1C, CIMIP2A,
RPL6P7, EIF4A1P5, RPL37AP8, HSPE1, HSPD1P15, EIF2S2P5, OLA1P1, RPL12P15, HNRNPCP10, SUB1P3, MRE11P1, MTND4P12, BOLA3P2, SLCO1B7, MT1G, HSPE1P9, KIAA0825, PITX2, MTCO1P53, JPH2, HSP90AA5P, ARL5AP4, CDA, FZD10, LIMCH1,
NFKBID, ASPH, NBPF4, OR6K1P, CYCSP6, SRP9P1, DNAJA4, GAPDHP73, HOXC10, GAPDHP25, HSPD1P2, RPSAP13, DNAJA1P2, CD109, HNRNPKP4, PSMC1P10, MCU, CFL1P2, RBKS, ST13P5, BMS1P9, CBX3, GOLGA8UP, ODAD2, CDK7P1,
EXOC5P1, TRIM29, ALS2CL, RPL3P11, PTCHD1, RNF2P1, JAKMIP3, KLRG2, RPSAP67, B3GNT6, TBC1D2, RPL32P1, GKN1, KRT83, GAPDHP74, MAGOHB, RPL21P75, PTTG3P, SETP16, NEK2P4, CHRNE, RERG, LILRB2, CABS1, RPS26P15,
TBC1D3P3, CUL1P1, TLK2P1, BCLAF1P1, EI24P2, RAB9A, OXCT2P1, HNRNPA1P26, IFNL1, STIP1P3, PLA2R1, NT5C3AP1, RPL12P6, TMT1B, UCN2, C4BPB, HNRNPA1P12, SELPLG, ST13P19, DRC8, SCGB3A2, TRIM31, ZNG1F, GCNT3, DLEC1,
RPL5P33, EIF4A1P7, PODXL, YWHABP2, HSPD1P8, CD70, NOSTRIN, EIF4BP6, OR1F2P, RPL12P17, FAM220CP, HNRNPA1P39, ALX1, EEF1GP2, PSMA3, MEPE, NPTX1, RAD50, ALX4, OR8T1P, AKR1B1P4, HERC4, RPL35AP26, RBM34, UBE2V1P2,
MTND6P19, NPR1, BEGAIN, RPL23AP41, GGTLC5P, DDX1, CCN3, CD55, ROCK1, YWHAEP5, AMD1P3, PGDP1, GAPDHP39, HTR1D, NPR3, NPM1P9, PTP4A1P1, PTGDR2, RPL27AP, ATP5F1EP2, KRT7, KRT8P47, P3H2, CNNM1, RPL31P7,
CSF2, ARK2C, NME1-NME2, ALPI, MTND4P24, ANLN, MYO16, PTMAP8, SPINK5, RPL23AP83, RPL10AP6, MTREX, SYF2P2, MCF2, FAM9B, RPL31P28, COPZ2, HMGN2P41, KRT34, CCDC18, DRC11, MYL12BP3, SEPTIN14P19, GSTM3, HNRNPCP2,
GPR87, RYR2, FOLR2, MORF4L2P1, NIFKP1, PCSK9, EEF1A1P16, CRIPTO3, KCNK3, SRD5A1, DMRT1, LDHBP1, CCDC192, AFG3L2P1, UPF3AP3, HORMAD1, SNAPC1, MRPS6, KRT8P44, HMGB1P27, RAD17P1, ENO1P1, RPL21P8, KRT8P18, NDUFA5P12,
RASSF8, GOLGA6L17P, FSTL4, HMSD, RPL5P35, PZP2P, NIFK, RPL23AP75, PARP4P1, RBBP4P5, ALPP, PSMA6P1, PTGR1, MCTP2, DDX3P3, RAET1L, ELMO1, RPS3AP29, NAP1L1P1, PTK6, NEDD8-MDP1, GAPDHP55, TFAP2A, NSRP1, CALM2P1,
RPL13AP3, RASSF5, HSP90AA4P, MUC13, CRYBG2, THAP2, RPSAP19, UCHL5, NPM1P31, PHETA2, HNRNPA1P63, HMGN1P11, CKS1BP6, RPL7P38, RPL5P12, EVI2B, MAP2K6, HNRNPA1P36, RAB38, RPSAP28, RPL23AP77, RPS15AP11, FTH1P20, ATF4P1, ETF1P1,
ASS1P1, ATP11C, LDHAP4, PLA2G4A, SLC5A3, RPSAP31, RASIP1, PALLD, HSPE1P8, PZP, RPS15AP40, EIF1P7, MTND6P4, RPS4XP8, HSF2BP, ITGB8, HSPD1P16, FBXO43, SERBP1P6, ACTG1P9, NPM1P5, CCDC82, RPL7P48, HNRNPM, RPS3AP9,
NPM1P22, CSPG4, CNTN1, GOLGA8IP, RPL17P44, RPL36P16, THAP10, ADAM12, SLC12A3, PPP1R2B, PIPSL, RPL12P28, CSGALNACT1, HPDL, SUMO1P3, KCNN4, SDHCP4, SH2D2A, MTCO1P12, SETP21, PTGES, FABP5P12, HNRNPA1P30, SNRPC, ANKRD18CP,
ST18, GFM1, EPGN, EEF1A1P22, HSP90AA2P, XPOTP1, RPRM, TMEM267, MYO5BP2, KNOP1P1, GATA5, VDAC1P6, PTGS2, S100A6, CCT5P2, GPR156, SERPINB1, CEP57L1P1, FAM86B2, FCMR, NMNAT1P1, MEOX1, NOP58, RPL12P34, RPSAP45,
SEMA3G, GDA, DYNLL1P2, TBC1D3C, HSP90AB7P, SLC16A7, CARD14, ZBTB7C, TPT1P9, HNRNPA1P16, SFPQP1, SBK3, MRPL3P1, RPL23AP48, UQCRFS1P1, ASS1P6, GTF2IRD1P1, RPS4XP19, MCIDAS, SUMO2P7, NPM1P47, UQCRH, RPL12P10, SLFN11, NBPF6,
RPL34P34, RPL5P31, RPL6P29, ST13P20, EXOSC3P1, SEPTIN7P7, EIF4A1P9, SDHA, EIF4BP4, CHAC2, PAK1IP1, MTND1P10, ASS1P4, CWC15, KRT18P16, TINCR, RPL7P25, CD58, SPAG16, KRT18P64, LDHAP2, FAM81A, PSMG1, SPTBN2, KLHL31,
FDPSP5, MTND1P22, ENTR1P2, PAX6, RPL12P16, RPL7AP25, RPL21P104, CAVIN3, RPSAP12, ACKR3, HACD1, WDR45BP1, TRPC3, NEURL1, CMC2, TM4SF1, SETP17, BCCIP, PHB1P3, RPL7P6, NPM1P29, NUCKS1P1, MTND4P16, PSAT1P1, CACNA1C,
VDAC2P3, NPM1P26, VDAC3P1, PKMP2, GAPDHP72, TLX3, VGLL3, PIGB, MKRN4P, ARSL, CRIP1, TTLL6, TMPRSS3, EIF4HP2, HNRNPCP9, BTF3P11, MTCO3P12, BNIP2, CBX3P5, RPL35AP30, ABCG2, IGFBP7, EEF1A1P10, F8A3, ANAPC15,
FADS2B, COL12A1, UBE3AP2, TNFAIP6, PUS3, PHB1P21, RPL5P17, ACTBP11, AMD1P2, REXO2, HMGN1P36, PNRC2P1, TNFRSF11B, RPL23AP18, RPL29P3, EOMES, IGLJCOR18, UNC93B2, RPL21P17, ACOT6, VDAC1P4, HOXA7, CNOT7P2, POPDC3, TEX36,
RORC, RPL7P32, CCT5, ZNF860, HNRNPA3P3, HSPA9, BUB1B-PAK6, RAD23BP1, MTATP6P1, EIF4BP2, KRT8P34, NOP56P1, EEF1A1P33, HECW1, EPB41L4A, SLF1, RPSAP25, NPM1P49, PA2G4P1, HEY2, FOXF2, AGMAT, ZNF300, SYTL5, MUC2,
NMD3P2, SERPINB3, SLC38A5, VDAC1P1, CNFN, NFKBIZ, RSPH1, BST2, CCDC34, TMPOP2, UBE2SP1, IL20, KATNAL2, COX17, EIF3KP2, HSP90AB4P, PKM, HSP90B3P, RPL17P33, EPDR1, DPP3P2, HSP90AA6P, KCNJ12, RPS2P32, KRT8P19,
AMY2B, KRT8P49, ARL2-SNX15, SUB1P2, BAG2, NDUFS6, AKNAD1, RPL23AP65, KRT8P38, HOXA11, CYP2S1, RPS3AP32, KIF4B, CTSL3P, UBE2NP1, SEMA3A, GABRA3, HNRNPA1P58, CDKN2A, CCDC33, IL2RB, NDUFB9P2, HNRNPA1P11, CCDC112, ACTL8,
USP50, PTMAP5, ICAM1, VENTXP5, POLR2F, ANP32BP3, IQGAP1, GPX1P1, PLSCR4, RPSAP32, EIF4A1P2, PPP1R2, RPSAP40, ADH5P2, SLC16A14, RBMXP4, MN1, PRDM13, COX4I1P1, MTND6P22, RPL21P119, LDHBP2, ZNF807P, HNRNPA1P47, CXCL2,
SOX7, RBBP6, ANGPT1, PLAAT3, KIAA0319, ADAMTS16, RPSAP6, MYPN, PRKCQ, SEPTIN7P6, VDAC1P2, BTF3P10, KRT18P17, CDKN3, TNFSF9, SERPINB6, ST13P14, IGFBP6, RPL37, VDAC1P7, RCAN1, ALPG, MRPL45P1, IBTK, NPM1P37,
MPRIPP1, CACNG6, RPL19P13, IPO7, DDX55P1, COMMD1, HSPA1L, TGFB3, EEF1GP1, CXCL1, MTUS2, TARS1, ALDH3A1, IMMTP1, RASSF9, MYO10, CXCL3, EIF4BP3, EVPLL, SSTR1, RPL32P33, CDCA7L, HSPD1P6, AMZ2P2, RPLP0P7,
ASS1P9, RPL21P71, TRIM75, MED31, TUBBP1, RPL5P1, CTAGE11P, CCT6P4, RPL12P33, A3GALT2, GDPD3, MRPL30P1, PDZD2, EEF1A1P7, NPM1P12, PDCD5, FTH1P5, IFNA8, GALP, RFPL1, ETF1P3, GAPDHP58, COL7A1, NPM1P50, BZW1P1,
ENO3, ADAM21P1, KCNK15, RPL7P53, RPS3AP15, BEND6, METTL15P1, ASS1P11, EIF4A1P1, FAM167B, PSCA, NEFHP1, KRT18P49, CLPTM1L, SLPI, WBP11P1, RPL7P24, GGTLC2, HNRNPA1P70, DYNLRB2, SMARCE1P6, EEF1A1P38, SMIM10, NPM1P18, HMGA1P3,
RPL5P15, DENND2D, PRSS21, HNRNPA3P1, RPS2P4, AKR1C3, RPSAP3, GNL3, PPP1R14BP2, SEPTIN7P1, RPL7P58, RPL5P28, SPCS2P4, ESYT3, NOP56P3, RIMKLB, RPSAP76, NPM1P42, PRKAA1, KRT8P17, RPL5P7, TFF2, SFMBT2, GSTM5, XAGE1A,
TBX20, MORF4, PRSS23, ATP8B4, IGFL1P1, VEGFC, PSMD4P1, RPL12P4, PSMD7, RPS3AP49, MAGEA1, RPL22, GPRC5D, SUMO2P4, RAB31, RPL23AP35, CENPK, RPL36AP48, PADI1, RPL35AP33, MET, CIR1P1, LAMC3, CCN5, ITPR1,
HSPE1P18, RPL23AP43, HLA-K, SUMO1P4, RPL23AP58, EEF1GP3, PABPC1P2, HNRNPA1P21, GAPDHP29, PTS, ANXA2P3, MMP28, FAIM, SLC13A2, FTH1, WDR44, SPINK7, RPL5P23, HNRNPH1P2, RPL31P2, APOL1, PHKA1P1, RPL23AP8, RHEBP2, TBC1D3D,
LACTB, BOLA2, VPS26AP1, EEF1A1P27, NNMT, ATP5PBP3, ST13P13, FAM177B, NPM1P35, RPSAP53, KRT8P41, HNRNPA1P51, NR4A2, RUNX3, NCAM2, HTR2C, RPL7P31, HNRNPCP4, RPL29P12, RANP1, EEF1A1P14, RPL6P2, RPL5P25, CDH13, RPSAP49,
CYCS, THAP12P1, KRT8P33, PPIAP3, DYNLT3, KRT18P14, RPL21P40, YWHAEP1, UBE2V2P1, MUCL3, HMGB1P26, MRRFP1, IFNWP19, TNNC1, EEF1B2P6, HHLA1, HMGB1P9, PCMTD1P3, FBXO4, TPT1P6, FABP5P1, RPL29P2, MTCO1P40, PPL, ARHGEF4,
NMNAT1P3, MTCO3P40, MT-ND4, GDI2P1, PRICKLE4, HNRNPA3P15, LSM3P2, NPM1P25, PSMC1P8, DNAJC21, RPL5P6, ASS1, PDE8B, MYO1G, ERHP1, HNRNPCP1, P2RX6P, LDHAP3, RPSAP11, NPM1P19, MAP2K4P1, ANO4, MISP, CYCSP55, B3GNT3,
DRICH1, RPL5P20, RASD1, ATF1, CLIC4P2, RPS26P11, RPL5P30, E2F6P3, HKDC1, RPS23P1, NPNT, HYAL1, PSMC1P11, GCSH, MRPL9P1, EPHA6, RPL6P25, HMGB1P38, RPL21P106, RPL23AP57, EIF4EP5, RPSAP71, NPM1P14, GCNT2P1, SETP4,
RPL17P20, NPM1P24, BMS1P7, CRISPLD1, CASP8, NPM1P33, DDX10P2, RPL23AP15, IPO8P1, BTF3P4, ST13P15, PLEK2, RPSAP2, CHCHD2P6, BTF3L4P3, RPS26P13, GSTM1, STEAP4, RPA4, TMEM126B, HNRNPA1P52, MTND4LP30, RPSAP63, HMGB1P45, ATP6V0A4,
HSPA8P20, HNRNPA1P50, SSB, RPL7P47, SUMO2P8, MTCO2P22, HNRNPA3P9, BLM, OTUD4P1, GPR17, NPM1P38, RAB30, NDUFC2-KCTD14, KRT17P6, PCOLCE2, HMGN2P8, UQCRHP1, ACTG1P15, GAPDHP47, MAP2K1P1, NHLH1, RPL23AP91, CT83, BTC, KRT18P10,
PDE1A, APBB1IP, RASD2, SEPTIN7P3, SNX19P3, RPL21P28, MIX23P1, ASS1P10, SOAT1, HSPE1P6, UBA52P6, KRT8P3, PPIAP13, CACNA2D1, ELF3, WWP1P1, KRT8P8, GSTT2, RPSAP61, MTND5P6, GUCY2EP, MBNL3, C5orf22, SH2D1B, ABHD12B,
SLTM, DCAF13P1, PAICSP4, EDN1, NME2P1, CETN3, FBN2, FABP3, RPL29P22, SNRPCP2, PSMA6, FAM25C, ARHGAP42P2, PPIAP28, NPM1P2, GLT8D2, RPS15AP24, RPL12P19, RPSAP29, RPL23AP60, DNAJB1P1, TMEM156, NPM1P4, RPL7P27, ATP1B3P1,
FTH1P2, HNRNPH3, CNN2P4, TMSB4Y, SMCO2, SH3GL2, LSM3, RPSAP18, RPL5P5, FTH1P16, RPSAP46, ZNF729, RPL12P44, TMTC1, PPIAP9, CFAP52, CABP7, SLC25A5P1, RPL5P24, SACK1B, DDX46, HNRNPA2B1, ANGPTL5, RPS4Y2, PPP1R36,
MAOB, RPL36AP21, IKBIP, KRT16P1, HNRNPA1P61, STK24P1, KRT8P22, DMBT1, ACTG1P2, RPS3AP22, RSL24D1P4, NPM1P51, CCT6A, SAA1, SNRPEP2, CAST, RPL7P37, RPL7P59, RPL21P42, C1QBP, RPSAP5, ICE2, RPSAP36, SECTM1, SNRPD2P1,
SYT13, ST13P12, EEF1GP8, KRT8P20, SPINK13, NDUFAF2, EEF1DP1, TTC1, RCCD1, CRTAM, EEF1B2P1, RPL15P18, DDX3X, CHST2, RPL21P11, TDRD9, RPS15AP25, RPL24P8, PDZK1IP1, NME7, SETP2, HAT1, LGALS9B, CACYBP, RPSAP7,
EBNA1BP2, GJB3, POLR1F, TAS2R2, PRR13P5, HNRNPCP6, RPL21P131, PSMC1, LGR4, PRR30, MYO5BP1, RSPO3, NUS1P1, EEF1A1P24, RPS18P6, MYL6P5, IFIT3, FASTKD3, EIF4BP9, BOLA2P1, LSM3P3, RPS3AP39, RPS27P27, RPL23AP95, IPO7P2,
MORF4L1P1, TBCAP1, HNRNPA1P9, KRT18P66, PSMA6P4, PTENP1, HNRNPA1P24, SMARCE1P1, RPL7P1, PABPC1P4, C1GALT1C1L, RPL23AP62, NIPBL, AK6P2, IRF1, SLC35F3, CREG2, SPCS1, RPL27, SIK1, PLAT, LAMB3, CTNNA1P1, HMGB3P13, MTRNR2L5,
PPIAP29, SLC25A5P7, CA7, RPL19P11, MTRR, KRT8P48, CTAGE15, SETP8, SYPL2, MRPS17, THEM5, TMEM139, SERPINB4, ALOX15P2, SPATA31D5P, RPL22P18, DEPDC7, SETP7, MYL12AP1, RPL7P61, CTAGE4, KRT16P6, IL20RB, OR2A20P, RPS13P2,
TRIM42, HMGB3P22, RPL29P7, OTULINL, NKX6-2, TPT1P5, EHF, NACA3P, KRT78, MTHFD2P7, BTF3P13, RBMX2P5, HSPA8P9, EIF2S2P4, CD163L1, HNRNPA3P16, SMIM2, MTATP6P2, SERPINB5, TNPO1P3, KRT8P7, JAZF1, SCARA5, CMAHP, MAGEA6,
ACTBP7, HSPE1P2, CFAP263, ABCF2P1, TPM3P7, KRT18P25, GAGE1, IFI30, NRBF2P3, CPS1, RPL18AP3, LAP3P2, ASZ1, ZNF804A, DHX9P1, RPL14P1, EIF4A1P4, ARPC3P2, RPL12P14, LMO7, SPX, COX6B1P4, RS1, HENMT1, WDR70,
BFSP1, BCAS2, MYZAP, PPP1R2P10, PAICSP5, MTND5P12, HMGN1P4, RPL5P22, BAIAP2L2, OLFM1, PDCD6IPP1, HNRNPCL2, PFDN2, NPY4R, BZW1, FAP, RPL12P26, SAMD9L, RPL17P3, PGGT1BP1, SHCBP1, DSTNP2, TPI1P1, CRLF2, LGMNP1,
SERBP1P5, GOLIM4, RPL36AP29, RBM8B, GPR39, SEC14L4, OR5BT1P, NLGN4X, ZNF890P, KRT18P22, LRRFIP2, NPM1P45, CCDC73, EEF1A1P2, FABP5P7, P2RX5-TAX1BP3, BTF3P5, MIX23P3, SUMO2P20, FAM133DP, RPS27P15, HAUS6P3, CAP2P1, HNRNPA1P67, HSPA8P14,
GAL, NACAP7, RPL5P29, KRT42P, RHOV, CASP4, SUB1, LETM1P2, RPL7P26, NDUFA5P1, USP9YP3, OSBP2, EFHC2, PRC1, CHCHD4P3, CCT7P2, CALM2P3, SERBP1P3, OR4F28P, COX20P1, RPL21P127, MRAP, RPL36A-HNRNPH2, TREX1, AQP6,
TNFSF12-TNFSF13, CLIC1P1, MTND2P29, FTH1P23, SMIM15, TMA16P1, HNRNPKP3, HMGB3P5, LUM, GAGE12H, MTCYBP16, HNRNPH1P3, PPIAP26, RPL26P37, TUBAL3, METAP2, CCL5, ACOT4, CD4, FGFBP1, HSPA8P16, CNTNAP4, NGRN, CLTRN, PAPPA2,
LDHAP5, EIF5P1, HNRNPA3P6, RPL18P13, VTI1BP3, PPIAP7, XRCC6P4, VPS35P1, LINC00266-2P, KRT8P39, RPL10AP5, PSMA2P3, HSPA8P18, PLAAT4, GOLM1, RNF212, NSFP1, NPM1P10, RPL23AP39, HMGB1P20, TPM3P4, HSPA9P1, CYP2C18, PKMP4, HMGB1P44,
HK2P1, NPM1P8, PA2G4P2, PDE2A, CDC42P6, GLP2R, PMM2P1, OAS1, DNER, DROSHA, YBX1P6, SEPTIN7P8, EI24P4, ATP1B3, PPIAP11, ANP32D, SINHCAFP2, RPL7P33, TICAM2, SF3A3P2, INA, HNRNPABP1, HNRNPA3P7, SMN2, UQCRQ,
RPSAP39, ULK4P3, IMPA2, HNRNPA1P62, THOC7, EEF1A1P17, GABRG2, ATF4P3, SLC44A3-AS1, ITGB1, HIF1A, ADARB1, GRAMD2B, PA2G4P4, RPL19P20, HNRNPA1P20, ANKFN1, RPS15AP5, IL6STP1, DNAJC19P9, CLMP, KRT18P44, YWHAZP7, ISCA1P1, PGAP4,
MTND6P3, ASMT, FRMD3, NDUFS4, RPL23AP37, UBE2V1P6, RPL37P2, RPS4XP1, FOXE1, UPF3AP1, ATP5PBP5, BACE2, CCPG1, KRT8P9, RPS3AP5, TMCO1, DNAAF4, NPM1, S100A3, SRP72P1, GPER1, HMGB3P6, LANCL3, UNC13A, EDAR,
TLR6, RPL23AP2, KRT17P3, SULT4A1, PGK2, CLVS1, HSP90AB6P, ELL2P1, MTCO1P2, FTLP2, CYP39A1, XK, EEF1A1P28, PPIAL4E, FANCD2P2, MPZL2, CDH19, RPS11P7, HNRNPCP8, RPL5P32, BIRC7, AK7, ONECUT2, TMEM171, SLC1A1,
TLK1P1, RPL7P12, PKMP1, CELF4, LOC102724594, SLC16A6, RNLS, ECT2, SDR42E1P5, IRAK3, KRT16, RPL7P44, RPL12P18, GJB5, RPL7P52, EIF4BP7, UQCC5, TPM3P8, FOLR1, MFAP5, LSM3P4, SYNJ2BP-COX16, KRT18P48, TLL1, PDHA1,
EREG, RPL14P3, LGALS9C, FABP5P10, CNTD1, RPS3AP47, SLCO1B1, EIF4A1P6, HNRNPA1P41, RPSAP24, ZNF622, HNRNPA1P56, RPL21P129, HNRNPA1P64, ST13P10, NYAP2, ARL4AP2, ZBTB35, HFE, PPIAP31, KRT8P35, HNRNPA1P55, CA9, IKBKGP1, KRT8P13,
RAD1P1, HNRNPA3P11, SHLD2P3, ACTG1P11, RPS4XP4, P2RX5, CSMD1, RPL7P10, ACTR3P2, FAM221B, KRT18P43, M1AP, AVPR2, MTND2P9, ASS1P7, RPL17P49, KCNH4, FKBP4P1, RPL5P11, MTCO3P13, TRABD2A, SETSIP, PMF1-BGLAP, KYNU, GPR183,
ACTBP2, TMEM92, RAB40B, ALDOAP1, MITF, NPM1P48, RPL37P23, PCSK1, FTH1P11, NCOR1P1, HNRNPCL1, HNF1B, RPL22P19, FOXL2, EEF1A1P20, HTRA3, MUC16, TUBAP1, TMIE, OR12D3, NDUFS5P3, MYT1L, GGT2P, CACYBPP2, RPL19P21,
GCSHP2, HMGB1P1, GPRC5A, NBPF7P, ST13P11, TSLIG1, ZBTB45P1, HMGN5, EIF1AXP1, CPA4, TUBBP6, RPS24P17, JPH3, L1CAM, BOLA3P3, RPSAP47, RPS4XP15, HNRNPDP1, MYL6P1, ATP5F1AP3, TFF1, RPS12P26, KRT8P2, MUC1, KLF5,
H3C9P, AKR1C4, SLC43A3, PRELID3BP10, GBE1, MYO7B, SETP14, SLC39A10, EXOSC3P2, ARL14, POU5F1B, RPS3AP4, GREB1L, EEF1A1P21, KRT8P14, SUMO1P2, FGF12, IL6, PAICSP3, FKBP4P7, EEF1B2P8, KRT8P37, RPS24P13, PCDHB12, KRT8P40,
ANXA8L1, ST13P6, EEF1A1P8, PSMC1P2, EIF4A1P13, EIF3CL, ZBED3, FABP5P11, APOBEC3H, BTF3P6, TUBB8P8, ST13P4, SALL4P1, SINHCAFP3, TMX2-CTNND1, IFIT1, RPL7P11, FGF2, GSTM3P2, RPSAP4, BPI, KRT18P18, RPL37P6, RBM14-RBM4, NT5C3A,
RAC1P3, DEK, PABPC3, SORD2P, BIRC3, LRRK1, RPL12P37, HNRNPA1P46, HNRNPA1P6, RNASEH1, MT-ND2, CENPCP1, TPM3P2, RCN1P1, CCL26, BRD7P5, RPL12P41, HLA-G, MTARC2, TTC33, SETP20, RPL7P15, MTND2P31, WNT5A, FTH1P21,
RPS7P9, TXNRD1, MSNP1, NPM1P21, ZP3RP, PRAMEF25, HNRNPA1P33, CA12, POLR3K, HNRNPA1P45, CNGA3, NEK10, PEBP1P1, ADH5P4, RPL23AP78, RPL5P14, PLCL2, TERF1P4, MTCO1P22, SNRPF, LDHAP7, RPL21P111, GAPDHP2, SRD5A1P1, IL1A,
FAM133CP, GGT1, PDE3A, ULK4P1, BTF3P2, VDAC1P3, RPSAP20, LINGO2, PDCD5P1, SYNC, DPYD, EEF1A1P3, RPS17P5, EIF4A1P8, RPL7P16, NRBF2P4, RPL15P2, PTTG2, ADGRE2
